Organism: Mus musculus
Source: miEAA, GO Annotations indirect mature

microRNAs (2):
mmu-miR-129-5p mmu-miR-3064-3p

microRNA set: MutLalpha complex (GO:0032389)
